Organism: Escherichia coli K-12
Source: Gene Ontology annotations
Aspect: molecular function
Evidence codes: ISO sequence orthology

Genes annotated directly (2):
- thiP: enables, ISO PMID:9535878
- thiQ: enables, ISO PMID:9535878

GO term: thiamine transmembrane transporter activity
Enables the transfer of thiamine from one side of a membrane to the other. Thiamine is vitamin B1, a water soluble vitamin present in fresh vegetables and meats, especially liver.
Identifier: GO:0015234
Synonyms: thiamin permease activity; thiamin transmembrane transporter activity; thiamine permease activity; vitamin B1 transporter activity
Parent terms: is a vitamin transmembrane transporter activity; is a azole transmembrane transporter activity; is a sulfur compound transmembrane transporter activity
Child terms with annotated genes: ABC-type thiamine transporter activity (1)
